oncocytic carcinoma of the thyroid
Drosophila melanogaster, Alliance of Genome Resources disease annotations

A thyroid gland follicular carcinoma that is characterized by the presence of large cells with eosinophilic granular cytoplasm and pleomorphic nuclei with prominent, eosinophilic nucleoli.

Identifier: DOID:8161
Synonyms: follicular thyroid cancer, Hurthle cell type; Hurthle cell carcinoma of the thyroid; Hurthle cell thyroid neoplasia; oncocytic (Hurthle-cell) carcinoma; thyroid gland Hurthle cell carcinoma; thyroid gland oncocytic carcinoma
Parent terms: is a follicular thyroid carcinoma
Evidence codes: IEA electronic annotation

Associated genes (4):
- CG11779 (uncharacterized protein): implicated via orthology, IEA based on TIM44 (Sce)
- ND-B16.6 (NADH dehydrogenase (ubiquinone) B16.6 subunit): implicated via orthology, IEA based on NDUFA13 (Hsa)
- Pc (Polycomb): marker via orthology, IEA based on CBX7 (Hsa)
- Prosbeta1 (Proteasome beta1 subunit): marker via orthology, IEA based on PSMB9 (Hsa)
